Organism: Homo sapiens
Source: Rat Genome Database disease ontology annotations
Evidence codes: EXP inferred from experiment; IAGP association of genotype and phenotype; ISO sequence orthology

Genes annotated directly (3):
- PCNT (pericentrin): EXP from CTD PMID:18157127
- ATR (ATR checkpoint kinase): EXP from CTD; IAGP from ClinVar; IAGP from OMIM; 9 more | susceptibility, IAGP PMID:12640452
- CEP152 (centrosomal protein 152): EXP from CTD PMID:21131973

Disease: Seckel syndrome 1
A Seckel syndrome that has material basis in homozygous or compound heterozygous mutation in the ATR gene on chromosome 3q23.
Identifier: DOID:0070007
Synonyms: microcephalic primordial dwarfism 1; microcephalic primordial dwarfism I; nanocephalic dwarfism; SCKL1; Seckel-type dwarfism
Parent terms: is a Seckel syndrome; is a microcephaly; is a Facies; is a Dwarfism
